Fibroblast, Articular Cartilage
Homo sapiens, CellMarker 2.0

Cell Ontology: CL:0000057
Papers: Single-cell RNA-seq analysis reveals the progression of human osteoarthritis. Annals of the rheumatic diseases 2019 (PMID 30026257)
Tissue: Articular Cartilage
Condition: normal

Marker genes (4):
- COL1A1 (collagen type I alpha 1 chain): experiment (PMID 30026257)
- COL3A1 (collagen type III alpha 1 chain): experiment (PMID 30026257)
- COL5A1 (collagen type V alpha 1 chain): experiment (PMID 30026257)
- S100A4 (S100 calcium binding protein A4): experiment (PMID 30026257)
